[3H]5-CT
Homo sapiens, DGIdb

Targets (4):
- HTR1D (5-hydroxytryptamine receptor 1D): agonist; GuideToPharmacology
- HTR5A (5-hydroxytryptamine receptor 5A): agonist; GuideToPharmacology
- HTR6 (5-hydroxytryptamine receptor 6): agonist; GuideToPharmacology
- HTR7 (5-hydroxytryptamine receptor 7): agonist; GuideToPharmacology
